Gene list: atrioventricular septal defect
Species: Homo sapiens
Database: Harmonizome dataset DISEASES Text-mining Gene-Disease Association Evidence Scores
Description: A congenital heart septal defect characterized by an abnormal or inadequate fusion of the superior and inferior endocardial cushions with the mid portion of the atrial septum and the muscular portion of the ventricular septum, thus allowing extra blood to circulate the lungs. (Human Disease Ontology, DOID_0050651)
Set type: disease
Association: gene-disease associations from automated text-mining of biomedical literature
Measurement: association by text-mining

Genes (77):
CRELD1, DEFB135, DEFB134, ACP6, LIMS1, PRKAB2, CLTCL1, DHCR7, BLVRA, ZNF74, LRRN1, SRGAP2, GATA4, TBX1, TBX5, NEIL2, GTF2IRD1, GATA6, SRGAP3, ZIC3, LRCH4, SLC30A2, ATP2B2, CNTN4, EVC,
FBLN2, BCL9, ERAS, PTER, FOXF1, SLC9A6, NR2F2, PINX1, SLC19A1, BCOR, GJA5, HEY2, CHD1L, MKKS, PRB3, PTPN11, SNAI1, FDFT1, RPIA, ITPR1, GREM2, BMPR1A, TIMP4, SLC35B2, FOXP1,
CRKL, TNC, MTRR, ISL1, SHH, ATRX, NDUFS7, ELN, LIG3, GIN1, CDH5, FOXP2, JAG1, ABO, GPC3, PLAT, BIN2, MTR, NPPA, BMP4, TFPI, FLNA, ACAN, CKAP5, RUNX1,
SERPINC1, CBS
